positive regulation of cardiocyte differentiation
Macaca mulatta, Gene Ontology annotations

Any process that activates or increases the frequency, rate or extent of cardiocyte differentiation.

Identifier: GO:1905209
Synonyms: positive regulation of cardiac cell differentiation; positive regulation of heart cell differentiation; up regulation of cardiac cell differentiation; up regulation of cardiocyte differentiation; up regulation of heart cell differentiation; up-regulation of cardiac cell differentiation
Parent terms: is a positive regulation of cell differentiation; is a positive regulation of multicellular organismal process; is a regulation of cardiocyte differentiation
Regulates: positively regulates cardiocyte differentiation
Child terms with annotated genes: positive regulation of cardioblast differentiation (3); positive regulation of cardiac vascular smooth muscle cell differentiation (1); positive regulation of cardiac muscle cell differentiation (6)
Aspect: biological process
Evidence codes: IEA electronic annotation

Genes annotated directly (1):
- ABI3BP (ABI family member 3 binding protein): involved in, IEA

Further genes annotated to more specific terms (10):
- TBX5 (T-box transcription factor 5)
- BMP4 (bone morphogenetic protein 4)
- GPER1 (G protein-coupled estrogen receptor 1)
- DHX36 (DEAH-box helicase 36)
- TGFB2 (transforming growth factor beta 2)
- GSK3B (glycogen synthase kinase 3 beta)
- ARRB2 (arrestin beta 2)
- TGFB1 (transforming growth factor beta 1)
- MEF2C (myocyte enhancer factor 2C)
- MYOCD (myocardin)
